# CAPAN2

Organism: Homo sapiens
Source: Enrichr library ARCHS4 Cell-lines
Set type: genes most highly and specifically expressed in a cell line or tissue across uniformly processed public RNA-seq samples
Resource: http://amp.pharm.mssm.edu/archs4

Genes (2394):
SOWAHB, HLA-DRB3, RGL3, PNMA6B, RPL31P1, GPRC5A, AVPI1, SSX7, RGS6, LPAR2, MX2, SHROOM3, ICA1, FGF18, CLCN1, SLC2A10, PARP10, ZNF703, DNAH6, FUT5, NIPAL1, SEMA7A, FAM90A1, KRT23, CES4A,
KLF4, GCOM1, RSPH4A, CLDN23, ADAMTS13, RPS3AP33, SSH3, HNRNPA1P76, CCDC24, TMEM198B, CHST3, RPL30P4, CTAGE12P, TPPP3, KRT8P38, KLK10, RPS27P23, MISP, RPS20P14, COL22A1, USP32P2, UBQLNL, HLA-F, GLRX3P2, STRCP1,
DENND3, KRT8P9, MEIS3P2, KRT18P25, FTH1P19, HMGB1P11, OR7E10P, CSPG4P13, S100A11P1, ADAP1, MAP2, KRT18P8, PGAM1P7, RUNX1, NALF1, BLOC1S1, SPINT2, ZNF185, KRT18, RASSF7, ARHGAP26, RPL7P48, KRT18P1, P4HTM, DNAAF11,
ERN2, LTB, RPL30P14, OR7E102P, NEURL3, HNRNPA1P36, SSPOP, SFN, HNRNPA1P20, KRT18P17, MLF1, GGT8P, RPS3AP4, VASP, SPEF1, BCL3, TNFRSF18, TNK2, PNMA2, SPAG17, KRT8P43, RBMS1P1, SERPINB4, OR7E62P, GLP1R,
CTBP2P3, PGLS, KLK8, GDA, LINC01556, BSPRY, FBXW10B, IL9RP3, CTBP2P4, PARP4, CLIP2, RRAS, BUD31P2, ERBIN, MTCO1P40, NXPE2, RNF224, TMSB4XP1, SFTPA2, HMGA1P2, KRT18P43, GTF2IP5, TRIM51BP, LMO7, IFI16,
DUSP1, CCSER1, RFX8, KRT18P67, MAP3K8, MAPK13, SHC1P2, NTN1, LUZP6, SACK1H, ZBBX, KRT17P4, NAPRT, HLA-DMB, RIBC1, TAB3, HNRNPA1P4, GATD1, MOK, DERL3, KRT18P52, MNS1, FUZ, VNN1, SMCO2,
MYO3A, KIRREL1, GSDMB, RPS27P14, SLC35E1P1, LIPH, NWD1, HNRNPA1P38, UBBP1, CACNG6, TPT1P7, PMS2P9, OR2A20P, EPHX3, STAT6, RNF19B, GATM, KRTAP5-1, PF4, KRT8P33, MYLK4, LIMA1, ACTL11P, PTENP1, LRCH4,
TMC1, VWA5A, IGKV1OR2-108, DTX2P1, EDAR, B3GALT5, CLIC5, EEF1DP2, KRT18P45, ALG1L15P, DAGLA, GET4, RPS15AP38, TPT1P6, TYMP, KLRF1, KRT18P51, RPL7AP4, CXCL16, ERP27, CFAP126, ALDH3B1, TUBAP1, TRIM15, ARL4D,
CEACAM1, OR1B1, INO80B-WBP1, KRT18P49, LDLRAD1, HNRNPA1P12, PORCN, CHID1, CRIP1, LGALS9, TNFSF10, QTGAL, TARDBPP2, RIBC2, MT2P1, DSCAML1, CFAP77, CCND1, SAA1, RPL23AP38, ASCC1, RPL31P61, SRP68P2, ERLN, VSX2,
SGPP2, GPR87, ISCA1P4, NPM1P47, VMP1, GRB7, ARHGAP32, MAML2, TMEM254, HMGN1P20, MUC5AC, ACTBP7, ADCY6, PSME1, ASPG, PRKAG2, SLC66A1LP, FRMD4B, S100A11, PTPRE, MAGEC3, NTRK2, TPCN1, MROH6, AANAT,
HNRNPA1P32, BIK, ACTG1P3, HMGB1P35, YBX3P1, IFIT3, FGD6, USP54, RPS24P8, S100A11P2, FTSJ1, GPRC5C, HRNR, TMC7, CDH3, RPL19P20, TAS2R38, RPS15AP24, REPS2, HOXB3, RPL7P10, KRT18P20, YPEL3, RHBDL2, TGFB2,
PPIAP21, PRSS45P, SULT2B1, RAB11FIP1P1, PTPN21, BTF3P4, DUSP5, IL4I1, KRT8P48, KRT18P56, IFT80, ROPN1L, IFNL1, ANKRD26P4, ALDH3B2, BTNL10P, BTC, ARRDC1, ME3, OR4C6, DOK4, DDOST, JAG2, TMEM270, PPIAP3,
CEBPD, RPL12P32, EEF1A1P28, FGF3, ARHGAP27, ERCC5, PTPN1, TMEM229B, FUCA1, IQGAP3, RBBP8NL, ALOX5, DTX1, RAPGEF4, LOXL4, SLC2A9, DYNLRB2, SSX13P, B3GNT7, FAM151A, SETP20, MTCO1P15, CDKN2A, ZNF827, CALB2,
NCEH1, KCNC3, GJB3, FAM27B, SLC6A20, BRWD1P3, CD74, COTL1, PCED1B, NBL1, KRT18P38, ZNF214, HNRNPA1P55, HSPE1P21, TPT1P13, EEF1A1P26, CDC25B, SPOCK2, RPL10P14, HMGA1P3, GLIS2, GLB1L2, SLC25A42, PHC2, FAM86HP,
RPL23AP39, JUNB, KCTD9P4, GOLM1, RPL27AP5, TMEM184A, IFI44, UBE2L6, RBM47, PRSS42P, MYRF, MFSD6, TSNAXIP1, HNF4G, SLX1A, ADGRG1, PADI3, PSD4, SLC25A5P3, RPL39P38, SKP1P1, EPN3, XDH, ANKRD2, HLA-DRA,
RAB25, CXCL14, VSTM5, LPCAT2, SERPINB3, SYK, CDC42EP5, LGALS3BP, TMBIM1, POF1B, H3P6, MYEOV, KRT8P50, DOCK9, KRT19P3, KRT8P12, CIR1P2, MMRN2, KRT18P42, SDR16C5, HNRNPA1P42, CUZD1, IFI6, HNRNPA1P34, MTX1LP,
KRT8P28, PRR29, PPIAP23, CCK, HMGN2P38, CD9, CCL24, KRT18P63, RPL21P67, PLEKHN1, SERINC2, KRT18P26, B3GNT3, PARP4P2, TNFRSF21, ADGRE5, FGD5P1, RPL34P31, KLK5, CTRB2, SIGLEC6, KRT8P7, NIPAL2, SPRR1A, MTND6P3,
BCAM, RPS24P13, BIRC3, SLC27A1, SNCG, GAPDHP69, VDAC1P1, HCG4, FAM3B, SAMD9, KRT8P31, TUBBP5, TPT1P3, RHEBP1, TUBB8P10, HMGN2P41, RPSAP7, TFF1, MSLN, LHX1, TMEM125, HMGN1P4, PRKG2, TRIM21, UNC5A,
RPS3AP40, MTCO1P42, CDC42SE2, STOML3, HSPG2, PRSS22, FMN1, SLC67A1-AS, PPIAP14, STEAP1, CCDC146, GPRC5D, GLYATL1B, KRT7, ADCY4, EPB41L4A, DTX4, TLR6, SYCE3, MUC13, PLPP2, BST2, OFD1P17, LAMP3, HNRNPA1P23,
GGTLC5P, NKAIN4, NTF4, EPCAM, MEGF6, UNC93B5, ALPG, CAPN1, VANGL2, TCN2, HMGB1P3, WNT9A, NT5E, RPL21P41, FNDC11, RAD51AP2, HMGN2P32, COL9A2, CRIP2, SLCO1B7, HELZ2, LY6E, GATA3, MYH14, ENPP5,
MVP, KRT16P6, IMPDH1P10, PROSER2, RPL21P104, CTSH, ATP2C2, ENDOD1, HMGN2P10, SEMA3B, OSTF1P1, AHNAK2, MARVELD3, CROCCP5, DUSP23, PRKCE, DTX3, TSPO, KIAA1755, TTLL10, UBAC2, DHRS3, IL7, MET, HCAR3,
RPL10P1, RASSF5, FAM3C, OOEP, MMP23A, PRKAG3, ELFN2, BTF3P11, MUC16, TSTD1, PAWRP1, ODAD4, IRF9, MUC3A, PADI1, PPP1R14D, BCO2, CHMP2B, RPS20P10, NACAP8, PSCA, EGR2, ACTP1, RANP2, MT1L,
ITGB4, DENND6B, PTK2B, ETV6, HLA-DMA, SUN1, TRPM5, EPHA2, HNRNPA1P67, PTP4A2P1, TNNC1, MAB21L4, WDR90, HACL2, ELF3, GPR39, HSD17B11, ECE1, MYBL1, VSIG2, RPL7P24, SRPX2, PSG4, F11R, MTCO1P22,
PLEKHA8P1, MLPH, HMGN2P7, LGALS9C, TRIM29, CLCF1, TPT1P2, HSBP1L1, NPIPB9, SCN5A, PROM1, THBS3, LAT2, OTUD1, RPL4P3, KRT18P10, BNIP3P3, MCHR2, MT1F, HLA-K, RASAL2, LYPLA2P2, ALKAL1, ZNF503, SEPTIN14P2,
LSR, MUC12, PTGES3P1, SLC9A7P1, MIA, TMC4, DENND2B, GRHL2, FUT2, NECTIN4, RARG, ARHGEF38, VN2R10P, GJB4, CALML6, ATP5PBP5, DRD1, CATSPER1, TACSTD2, ARHGAP4, LMF1, MELTF, HNRNPA1P13, ALDH3A1, PSME2,
CYP2T3P, KRT4, AP1M2, H3P36, DYNLL1P4, CIITA, CDK15, NPIPB7, SNRPCP19, CHST6, AQP2, HNRNPA1P21, KRT8P10, PKP3, TMSB4XP2, PTPRR, FPGT-TNNI3K, TC2N, RPL21P42, BPIFB1, CCNO, RPS2P4, GBP7, SLC52A3, ATF3,
IDUA, JUP, DRC12, RHBDF2, SQSTM1, MARCKSL1P1, CATSPERB, RTP4, TIMCCP1, B4GALNT3, NR1H3, ALPK1, MMP24, ARSI, FTH1P7, KLK9, RPL21P120, MUC20P1, ANO9, KLK14, MT1E, UPK3BP1, PPBP, SLC34A3, KRT86,
KLK4, H3P12, TMPRSS5, KCNF1, EIF3IP1, ABCC3, KRT19, NOTCH3, TMPRSS11GP, PHLDA2, VWA2, ADHFE1, METTL27, SULT1A4, XK, STING1, FOLR1, KRT18P58, MMP20, SPSB2, KRT18P50, CRACDL, PYY, ALG1L9P, ZNF341,
PCDH1, HSPA8P6, VSIR, ARL4C, HDHD3, KRT18P28, MMP7, TMEM176A, CITED4, ACP7, RPL36AP45, KRT8P14, CLRN3, TJP3, OR1J4, FLNB, SLC29A2, FAM50B, PDLIM1P1, RPS4XP11, SLCO3A1, TBC1D3F, DYNC2I2, ATP5MC2P3, MTND4P15,
GALC, HNRNPA1P7, KIAA0319, OR6L2P, CALML4, EPS8, CDS1, TM4SF1, SMIM19, UBALD2, HNRNPA1P69, ADGRF1, DMBT1, CLXN, RPS21P4, EEF1DP1, KLF2, CXCL2, HLA-G, VSIG8, CGN, KCNH4, AGAP12P, IFNWP19, FAM24B,
RIN3, PI16, NUDT16L2P, RPL21P17, RPL36AP39, STEAP4, LAMC2, AK8, VWA1, LCN12, OR7E41P, DNMBP, FBXL14, TUBB8P7, KLHDC7B, LIPK, AK3P2, HSH2D, PLEKHG6, EMP1, UPK2, HCN4, OR2I1, TMEM238, HNRNPA1P70,
GSTO2, KRT80, KRT8P20, ST3GAL1P1, CGB2, CASP4, CBY2, TNFAIP2, SEC11B, PEX11G, CICP26, FBN3, KCND2, ARHGDIB, TMEM171, SERPINA1, IGKV1OR9-2, SYT17, CXCL1, PRSS36, EEF1A1P2, RIPK3, ANP32CP, EDN2, PHLDB1,
PTGES3P4, FRG1EP, MT1DP, ABCC6P2, KRT18P34, CYP4F11, HMGN2P40, SCCPDH, KRT8P41, PLAC9, BICDL2, PTGES, MTCO1P53, RPL7P37, ANXA2P3, SH3RF2, EPHA10, CYCSP19, EEF1B2P6, KLK11, SPA17P1, NPIPB8, DND1, ALPK3, FLRT3,
BEND7, NET1, CFI, ITM2B, FOSB, SMIM35, HNRNPA1P6, FAM3C2P, TPSP2, STK39, KRT8P51, EEF1GP3, ETS1, PLSCR4, KRT18P11, GAPDHP67, EEF1A1P36, HNF1B, PADI2, FANK1, CDCP1, HSPA2, KRT18P65, ADCY7, TMEM51,
KRT18P19, SEC16B, FGD3, FLYWCH1, HLA-A, SFTPD, ELOCP19, CYP2S1, BMP4, REG3G, SH3BP2, CLDN7, LY75-CD302, RPL36AP40, RPS6P8, RPS3P6, FA2H, ENTPD8, KRT8P15, KRT16P1, DNAJA1P2, BTBD16, SLC35D2, PPP2R2C, KLK7,
UNC13D, PSMA2P3, ROBO3, PPIAP15, SPRR3, CAV2, AKAP3, GIMAP2, MYL12BP2, CSTB, EVA1C, CCDC102A, CDSN, RPL7P59, GJB5, RPL31P63, RPL13AP20, LRP10, ZMIZ2, PABPC1P2, ADRB2, MACROD1, GTF2IRD1, BTF3P7, BCL2L15,
WNT7A, GOLGA7B, CCR1, KCNH3, SLC44A2, FXYD3, STYK1, ATP8B1, ITGB1, CCDC40, IRAK2, H2AZP5, GGACT, RNPEPL1, PKP2, HTR7, AIFM2, ANAPC16, ADAM28, NFATC4, KRT18P55, KRT8P13, NACA3P, RAB1C, WNT11,
ARHGEF37, RPS7P5, THEM5, CIDEC, KRT8P42, TTC7A, LRRC10B, MIPEPP3, LAMB3, RPL23AP10, SMPD3, STK31, KRT18P29, MGAT4B, ACTBL2, KRT18P32, H2AZP3, ARHGEF34P, KRT8P35, TRIM56, ARMCX2, SAA2-SAA4, CFAP70, TMBIM6, KRT18P14,
ARHGAP23, FMO4, ZFP36, MTATP8P1, TESMIN, TPTE2P1, KRT18P68, FAM177A1P1, LAD1, RPS8P10, IGFBP6, HNRNPA1P27, TBC1D3P5, BAIAP2L1, ZBTB45P2, EPS8L1, TTC21A, GBP4, POU2AF3, IFITM10, FGFBP1, ANXA8, AQP6, NNMT, IFITM2,
PYROXD2, RPS17P2, STX19, HMGA1P1, TAS2R10, HMGB1P9, DMBX1, BCO1, RPS26P49, CFAP43, ALG1L5P, DSTNP4, CTRB1, MAPK8IP3, HNRNPA1P2, OR10H1, RPL21P71, TMPRSS2, MFSD6L, PPP1R13L, SFRP1, GAPDHP66, SLAMF6P1, LYPLA2P1, ROPN1B,
OR7M1P, DRC7, ALG1L12P, WNT7B, RPS23P9, IRAG1, GPR35, KIRREL2, KLK6, RHOD, PTPRH, PLEKHA7, SDR42E1, ENKD1, OXTR, SLC39A4, CCDC184, NMRK1, ANKRD30BP2, TMPRSS4, BCL2L14, MEIS3P1, ANO1, KCNN4, TMIE,
DBP, CTAGE13P, RPS3AP15, TINCR, HMGN2P18, MBP, BEND3P3, KRT18P12, NMNAT2, CMPK2, CST1, HTR3A, ONECUT3, HCG4P7, ITGB5, UGT8, OR13A1, CDKL2, FKBP6, HNRNPA1P53, GPR12, IL36RN, MTND4LP30, AFAP1L2, RPS23P1,
NOXO1, ATP5MC1P6, RPL37AP8, RNF128, KRT8P22, RPL13AP2, HLA-C, MMP28, PDCL3P5, SNRPFP2, OR5BK1P, ZBED2, KCNS3, RPS24P7, NPM1P33, UPK3B, PAQR7, ACTBP6, SUN3, ADAM19, PRICKLE1, FAM25C, EBAG9P1, RPL27AP, MICOS10-NBL1,
MTCO1P24, KRT15, WEE2, LGR6, ALG1L1P, KRT8P19, FIBCD1, IL15RA, RPS3AP41, CCER2, CYTH3, CRCT1, CCR9, H2AB3, ANKMY1, HNRNPA1P41, MUC1, RPSAP61, PRSS23, MDFI, UNC93B3, MYH16, NUS1P1, ERO1A, LAMA3,
DHRS12, CDC42BPG, GRID2IP, ADAM8, RPSAP18, GALNT9, RPL21P107, MRPL48P1, EIF4BP2, KRT18P22, MRPS6, PANX2, MYOM2, MECR, MTND6P4, TGFA, TNFRSF12A, KRT8P25, CCDC191, PSMB8, SLC25A5P1, COX6B2, SYT8, CFAP91, PRR15,
IL23A, NKAIN3, TMEM190, CMTM2, HMGB1P37, LPAR5, CXCL3, OR7E1P, KRT18P37, MRPL35P2, MRPL42P4, IRS1, EEF1A1P38, HCG4B, DBNDD2, TM4SF19-DYNLT2B, PDLIM5, KRT8P11, CDHR4, MKI67P1, HLA-E, MROH3P, RPS16P9, KRT8P17, SLPI,
ST6GALNAC1, ABHD11, VIPR1, AGR3, WFDC2, TSPAN15, SLC16A6P1, FHAD1, GAL3ST1, MOB2, HNRNPA1P30, AK4P3, RPL9P28, PKD1L2, TMEM123, PTPRF, AOC1, ANXA8L1, RARRES2P2, BNIP3P4, HYAL4, FAAH2, HTR1D, PTK6, ANXA1,
RPL9P18, PRTFDC1, GAS6, WFDC3, GJB6, RPL21P18, RNF141, TBC1D3P2, SFR1, DLEU7, NT5CP1, PHACTR3, SEPTIN14P4, RTEL1P1, SCDP1, GABRR2, EMC10, SLC75A1, PSMB9, LIPM, WFDC10B, EPB41L1, SPRR1B, NME5, OR55B1P,
TPT1P9, CKLF, GLIS3, SLC2A12, TBPL2, PABPC1P10, KCTD11, KRT18P47, ITGAM, DAPP1, PPIAP6, TPT1, TRIM8, KRT18P23, CYB561, MYL12AP1, GPHA2, TAPBPL, TCIRG1, SDCBP2, DHFRP1, OR7E129P, SERPINB12, ALS2CL, KRT8P4,
CA3, KRT18P39, COX6B1P6, TSPAN18, VSTM2L, MAP10, ARMC3, RPL3P9, KRTCAP3, SAMD10, LOC102724560, OR52N2, S100A6, CDON, KDF1, MILR1, HMGN2P34, C2CD4D, TPRG1, TPT1P4, OAS2, PIH1D2, CYP24A1, UNC93B1, PSMC1P2,
IQANK1, HMGB3P22, ZNF487, UBD, MACROH2A2, TBC1D3, CALML3, IFITM3, CLIP4, RPL12P14, MEST, TMC5, TGFBI, CTAGE15, CFL1P2, ZDHHC20, ITGA3, SAXO4, RPS5P2, HNRNPKP5, IGKV1OR-2, GULP1, ASS1P10, MTND4LP7, ESAM,
PTMAP3, AGGF1P1, DLG5, C1QL3, MS4A8, SPCS2P4, GALNT5, DPPA5P4, CFAP157, TRANK1, MEAK7, SAP18P3, SLC37A2, CTSZ, ELOVL3, RPL22P11, RPS23P8, FGF9, SAMD9L, TK2, SEMA3A, KRT8P8, RPL35AP, DDX60, WBP2NL,
CHMP4C, DRC10, COBL, C1orf116, SFTA2, SCNN1B, RPL13P2, SLC15A1, RPL37P1, IRF6, TMEM265, CAPN8, PSME2P2, SCOCP1, NT5C3A, FAM110C, TNFRSF1B, HNRNPA1P58, FAM86LP, MMEL1, IFITM9P, RSAD2, RPL23AP27, KRT8P44, KRT8P30,
SBK3, CD46, THBD, RNF148, NTSR1, ABO, ENPP7P7, SEL1L3, HNRNPA1P8, CICP13, PRSS44P, TMEM92, REEP3, CYSRT1, NEURL2, IL18, CLSTN1, SERPINB1, CTAGE8, KRT18P13, PGAP3, CRABP2, LRRC56, GPR19, SLAMF8,
KRT16, LRRN1, PSMB10, TRIM16, DNAI1, TBC1D3C, RPL30P7, TBCAP1, GRAMD1C, RPL30P5, SH3GL1P3, CCNJL, KRT18P66, OSBPL3, TRAM1L1, PLAAT3, HLA-DPB1, HNRNPA1P65, LAMP1, CFAP73, CRYGN, PLCH2, RPL21P127, IFNE, RIIAD1,
RRM2P3, MUCL3, SERINC5, SFTPA1, RPS7P3, RAB17, FAM231D, RUFY4, REM2, PLEKHS1, HEXA, UBXN11, AKR7A3, RAC1P4, REC8, HES1, FAM106A, SH2D1B, PRSS21, PSG1, HMGB1P18, OAS1, EMB, SLC44A4, CMTM7,
MKRN2OS, ARHGAP23P1, DNM3, RPL18AP3, HLA-V, ZNF444P1, UBA52P7, SKAP2, RPL19P21, FAM25BP, LFNG, PRRG2, CNN2P1, PPIAP32, CCNI2, AMIGO2, CTAGE11P, KRT18P7, LHFPL2, SORL1, KRT18P24, EFNB2, ZMAT1, UNC93B6, LRRC66,
RPL13P6, OASL, LCN1P1, H3C9P, GNA15, AKR1B1P1, RPS24P6, SLMAP, DTX2, SIGIRR, SLC67A1, CXXC4, NANOGP7, CDA, HLA-B, LINC00265-2P, HENMT1, MAL2, ARPC1B, IGSF9B, MMP9, TMEM67, EFNB3, HCG4P11, ODAD1,
SACK1E, KRT18P57, NACAP2, INF2, RHOXF1, STPG1, KIAA1217, CCND3P1, MTND4P9, COMTD1, KRT8P40, ALG1L6P, MTMR11, BMP3, KRT18P41, KRT8P36, PYCARD, PER3, RASA1, SRRM1P3, DNAH3, ACOT4, SCNN1A, SPNS3, TPT1P1,
HLA-U, RPSAP1, TMSB10P2, H2AJ, PRSS12, MTCO3P40, YBX1P10, EREG, NOXA1, ARGLU1, TUBB8P1, EEF1B2P2, FAM187A, PF4V1, PLEK2, SLC7A7, MTCO1P3, RPL21P119, HMGN2P25, OBP2B, HOXA2, DERA, FGF19, PLEKHB1, IL6STP1,
ZC3H12A, FAM86FP, TOR4A, PAX7, TRPV4, RDH5, WNT16, KRT18P3, FLG, HMGB1P20, GDPD3, MPL, PDP1, EEF1A1P34, IFITM5, STOML1, PRSS8, PLAU, ANXA3, RARRES1, RASAL1, ARHGEF35, PPP1R36, FAHD2P1, HMGB1P5,
SLC26A7, ADAMTS14, KRT18P33, OVOL2, MMP14, RAC1P2, SLC8A1, SNRPGP15, PHB1P6, HLA-DRB4, HMGN1P26, APOL3, ARL4AP2, ARAP2, DDX43, RPL29P12, CFAP45, TCN1, MUC20, RPL34P34, CTSO, LOC102723475, NR4A2, TMEM176B, SDC4,
TRIM34, LMNTD2, TMEM42, HPDL, ITGB7, ECEL1P2, PPIAP22, TRIM31, B3GALT4, FOXD1, WTAPP1, KRT8P39, DHX58, ZFP36L1, RPS3AP47, CGB3, GIPC2, RNF223, RPL21P43, PAQR5, TREX1, PKMP4, CIMAP1B, NECTIN1, ITPRIPL2,
ENPP7P2, RNF187, NHLRC1, RASSF10, KRT18P40, ATP5MC1P4, MPZL3, OCIAD2, RPS3AP29, CSF2, TMPRSS3, NYAP2, DMKN, TLE1P1, PLCB2, SECTM1, CLDN4, MACC1, HNRNPA1P71, TNF, CACNB1, RPL7P51, PPIAP33, CYTIP, LAIR2,
ARHGEF16, KIAA0040, MEIS1, OVOL1, RPL37P23, IL20RA, VILL, PRH1, LTBP2, SEMA4B, HS3ST1, FAM81B, YWHAEP7, CXCR6, SKAP1, GFI1, PTMAP8, HNRNPA3P8, KRT18P61, CDH1, GALE, OR7E11P, CNKSR1, CCDC74A, GSTK1,
KISS1, KRT8P23, TUBB8, OR7E22P, OLFM4, ZG16B, RPL7P1, LIF, RSPH1, EGR1, UBBP2, WNT10A, MBOAT1, RAB20, GLI4, KRT8P49, MAFIP, MYO15B, EHF, GOLT1A, KRT8P47, BCL9L, WDR38, IL1RAP, KLHL30,
HKDC1, TENM3, PTPRU, CD40, PTPN6, LRRTM1, FDPSP7, OR7E14P, EIF4A1P10, RPL37P3, RPL23AP8, OR10V2P, PPP1R1C, ALG1L2, HNRNPA1P56, PERM1, FUT3, GPAT3, TMSB4X, RPS18P13, USP17L14P, METTL15P1, ABHD17C, DRC1, KRT18P21,
HMGN2P13, FERMT1, IVL, PSORS1C2, POU2F3, GNL3LP1, KRT16P3, EPS8L3, RPL18P11, CALCOCO1, BCL2L12P1, OR7E29P, ERBB3, PDIA3P1, SLC50A1, CYBA, MXRA5, VGLL1, KRT18P27, RPL8P2, GJB2, ZBTB18, LCN2, FBXL2, HOXA6,
KRT8P37, MTCO1P45, RPL22P18, CDC14B, BTF3P13, TLCD3B, SLC2A3P2, FZD7, KRT18P54, PLAAT2, RAPGEF3, UBE2SP1, LRGUK, CTNNBIP1, LRRC37A, PITPNM3, ENO4, AGBL2, JAKMIP3, WDR93, CBLC, KRT19P2, KRABD1, INAVA, PRB3,
FUNDC2P4, RPL29P7, SAMD12, BANK1, SPDYE17, SLC16A5, TNFRSF14, DNAI7, C5AR1, RPL22P22, CLDN9, DUSP4, DCST2, TUBB1P1, SVIL2P, TSPAN8, PTMAP4, INPP4B, C7orf57, FEZF1, FTH1P15, ITGB8, BHLHE41, KRT18P15, AZIN2,
OR1Q1, TFF2, HLA-DPA1, PPP1R14BP2, SYTL1, TMEM61, KRT18P2, DOK7, BAIAP3, FAM25G, ZNF488, RPL12P19, ZNF355P, CNGA4, PPIAP7, HOXA3, EEIG1, UBA52P5, ESRP1, SOX30, KCNQ1, ITGB1P1, HMGB2P1, PODXL, OR10AD1,
RPL31P35, ACTG1P19, JPH2, CHKA, FHL2, RPSAP10, C1QTNF1, OPTN, APOBEC3B, TIMP2, PI3, C2CD4C, ZNF608, EPS8L2, NR1D1, GALNT3, MTNR1A, NLRC5, GLRB, RPS12P26, WWC1, CIMAP3, KRT8P3, IL22RA1, ADRA1B,
STK24, HNRNPA1P52, ARHGAP42, BARX2, PBX4, MSLNL, TMEM53, ARHGEF5, CST6, TLR1, FCN3, RPL11P5, TTC23L, SVIL, SAA2, TMSB10P1, ANXA9, MALL, TEKT1, KRT16P2, ARHGAP12, KRTAP5-2, OSMR, THNSL2, APOBEC1,
ABTB1, UBE2SP2, KRT8P1, CTDSP2, RIPK4, MX1, PLAAT4, CTAGE4, MUC4, TMSB10, RFLNA, B2M, USH1C, ASPHD1, RPL18AP16, CRYBG2, CARHSP1, MTCO2P2, HNRNPA3P3, UBA7, CIMAP1C, CGB7, ACTG1P21, CIART, NFE2L3,
STEAP2, CALM2P3, FHOD3, AGPAT2, KRT8P34, GPX1P2, ERVFRD-3, RPL30P15, PRR36, RPL7P44, SLC20A2, BOLA3P2, SAV1, HNRNPA1P11, BMAL2, TNNI2, MT1P1, ZBED5, PDLIM1, UPK3A, KIFC3, ACY3, F2RL1, CDX2, CLDN3,
HNRNPA1P72, SULT1A3, ISL1, LY75, SPA17, LEMD1, DNAH2, KCNK1, HNRNPA1P60, RPS3AP39, NSUN7, OR2A7, TMEM219, CFAP206, MARVELD1, RTEL1-TNFRSF6B, MTND5P18, RMI2, MORN5, RPS12P21, MTCO3P29, HMGA1, TPT1P5, SPATA12, PLEKHA6,
SMAGP, CTSD, KLF5, BUD13P1, FOSL1, RAB19, CCR3, RPL13P12, POLR3GP1, JADE2, S1PR4, PSMC1P5, UGT1A10, IFI27, SMPDL3B, RPL21P4, DDIT4, GSDMD, CLIC3, CD274, CAPNS2, EFHC2, MST1R, KRT18P60, RASGRF1,
FAM86KP, EEF1A1P42, TMEM105, UNC5B, GASK1A, CFAP46, UBA52P6, KRT8P24, SPINT1, FOS, FER1L4, FAM25A, TMSB4XP8, CGB5, KRT8P5, ZC3H12C, RPS12P18, SLC26A9, IGFBP3, CLDN10, RPL12P35, CABP4, TMEM35B, ARL14, ALDH1A3,
ZDHHC1, DGKA, KL, ZMYND15, WNT6, PTMAP2, HLA-DRB1, CTSS, SLC39A11, ALOXE3, DYNLT4, OR7E83P, RPL12P48, TTC12, PRSS51, UBE2CP2, CFTR, GAPDHP22, NR4A1, ATG9B, KLHL3, VWA3B, FGD2, MGAM2, RPL10P3,
KCP, IKBKB, SATB1, NOP53, MTCO1P2, CDC50B, SH3TC2, RNF207, MAP3K14, CXCR5, CARD11, MKRN4P, SLC16A8, TOP1P1, PSMD4P1, IRF1, OSBPL7, SSPN, MTND3P23, IFITM1, NHERF4, ANXA11, PLCD3, TMED10P2, ALPP,
PRDM1, SLC49A3, KRT8P2, SLC35A1, PIWIL1, NYNRIN, CLDN1, HMGN1P7, TPM3P6, SMTNL1, GPR132, HDGFP1, SERPINA5, KRT18P48, FAM86B2, CHCHD2P8, STK32A, RPL7L1P1, TTC22, DDX55P1, AMPD3, KRT18P44, MAT2A, IFIT2, INSC,
HDAC9, HCAR1, HNRNPA1P64, TMEM44, RPS20P2, TPT1P10, KRT19P1, TRBV6-9, RHOF, TGM2, TMEM139, KLHL2P1, ZNF662, GJA3, CD151, PLCH1, MMP15, PPL, TPM4, SYNPO, KRT8, TNNI3K, PROM2, HMGN1P17, FOXL1,
UBXN10, FOXJ1, MTCO1P29, TMT1B, GBA1, HMGN2P35, EPHX4, SFXN3, IL32, CAV1, CFAP144, DUXAP1, SCEL, FAM20C, BFSP1, ST3GAL5, HRCT1, GAS2L2, ERRFI1, RPL29P2, GPX1P1, OR7E91P, PHYHIP, CPNE7, PRSS29P,
RRAD, IFT38, RPS26P52, TBX20, WWC3, RASSF6, ZNF334, MIA2, PCDHGB7, CFAP61, IRF7, IFI35, SH3YL1, PFKFB3, PCMTD1P3, CFAP99, IGDCC4, PHETA2, PPP2R2B, KRT18P36, NT5C2, SLCO1B3, LGALS9B, OLFM5P, LXN,
AGAP13P, PPARG, SYTL3, HMGA1P8, GAPDHP64, RPL7P12, TIGD4, USP6NL, GBP2, CBLN1, METTL25B, MYOF, PACRG, EEF1A1P5, SPACA4, MTND5P8, RPL21P132, HBEGF, HSD17B3, TBC1D3B, CA11, SERPINB7, KRT18P18, AK3P5, KRT18P9,
ALDH1L1, JUND, PLAT, RCN1P2, PARP3, GRAMD2B, CSPG4, PCSK7, LGALS3, CYCSP34, TINAGL1, ENPP4, EGR4, CYP4F12, HYDIN2, ADRA1D, DNAJA4, RPL37AP1, ZNF467, RPS13P2, ERAP2, TTC9, SOX21, LRRN4, OR52V1P,
GUCY1B2, ANKRD22, TRIM7, LAMA5, SUMF1, KRT18P64, PRXL2B, PLSCR2, HMGA1P6, MAPK15, FTH1P20, TCF7L2, SERPINB5, SLC6A7, LAMA4, KCNQ3, CFAP52, AKT3, PLA2G10, MRGPRF, PFN4, ALG1L8P, EEF1A1P41, DIP2C-AS1, NEK11,
KRT8P45, PLEKHG1, MTCO1P18, LRRC8A, MUC2, OR5BA1P, CCNB3, MGMT, CHST4, KRT8P32, CFB, PARP8, RHBDF1, CCDC187, RNF133, PLK3, AQP5, TTC29, RPL7P13, PDE9A, AGGF1P2, HMGN2P19, TDRD5, CRB3, RPS3AP22,
ECEL1P1, HMGB3P2, ARHGEF10L, DUSP5P1, HYI, RPL23AP95, CAPG, PIK3C2B, TM4SF4, STRA6, RPL7AP15, ABHD16B, PLBD1, GAPDHP45, RPL21P12, FGF20, BDKRB2, FOXQ1, PPIAP31, ANKRD1, BMS1P9, RPLP2P1, PDGFB, FAM220CP, PARP4P1,
RPL4P1, SYCE1L, STK24P1, DAAM1, KRT87P, PPIAP26, CAMK2N1, PRKCG, ZFYVE19, ARL14EPL, CYP4F3, COL17A1, LHB, KRT13, MGLL, MTCO1P46, TMCO4, PDX1, SRMS, UNC93B2, MAJIN, TSPAN2, ETV7, CTNND1, KPNA7,
PLAC8, ZMYND10, AGR2, ERAP1, CHCHD2P6, NMU, TBC1D1, PTGS2, HMGN1P38, AGRN, CCDC33, PCDHGB5, ENKUR, FBLIM1, GRIN2D, NPIPB6, CXCL5, CIMAP2, LLGL2, SEPTIN3, SMIM22, TMEM54, SLC35F3, RPSAP28, PML,
RASA4DP, ALOX5AP, RPS12P2, YBX2, HNRNPA1P33, PTPN3, CXCL8, DNAH5, TAGLN2P1, KLHDC7A, USP17L11, RPL3P13, KRT8P18, PRB2, ATP9A, AK7, ENC1, HCAR2, RPL23AP14, DUSP8P1, ACTBP1, NHSL3, ILDR1, SNRPCP3, MYZAP,
PRPS1P2, MAP3K9, FNDC3B, ANKRD34B, ISLR, CYCSP45, HNRNPA1P47, LITAF, PSG8, SH3KBP1, SOWAHA, RELB, RCAN1, PRELID3BP6, TBC1D3E, POLD4, PDZK1IP1, VAV1, TSPAN1, ZC2HC1C, CNGA1, IL4R, SLC4A3, TBC1D3D, BATF2,
HMGA1P5, AKAP12, LASP1NB, TUBB8B, LYPD3, CFAP184, RPL29P3, LRATD2, ADGRG5, ELMO3, CD164L2, MSX2, CDIPTOSP, ST14, TXK, CLDN11, IKZF2, TLR3, KRT18P16, KRT8P21, TACC2, HNRNPA1P44, HSPD1P9, KRT18P35, RPL9P25,
KRT18P46, PAQR6, DYSF, ACTBP9, AGTRAP, TTLL9, SMAD3, FGD5, ITGB6, NMI, TPT1P14, SOX13, MPZL2, KRT8P6, FRG1DP, MPP7, ARSH, ACTG1P16, C1QTNF2, PSORS1C1, IKBKE, SPNS2, PRELID1P1, COL16A1, CUEDC1,
RBMS2, HMGB1P4, PIK3IP1, PPP1R1B, TRIM47, OR1H1P, ACSL5, CIB1, TRIM66, GPAA1P2, MROH7-TTC4, PDK4, WFDC13, DDX60L, CGB8, RPS17P14, HNRNPA1P5, SH2D3A, GPC1
